GO term: sperm DNA condensation
Species: Xenopus laevis
Database: Gene Ontology annotations
Description: The progressive compaction of the spermatid chromatin so that it reaches a level of condensation that is not compatible with nuclear activities such as transcription or DNA replication.
Identifier: GO:0035092
Synonyms: sperm chromatin condensation
Parent terms: is a chromatin organization; part of spermatid nucleus differentiation
Aspect: biological process
Evidence codes: ISS sequence or structural similarity

Genes annotated directly (3):
- psme4.L (proteasome activator subunit 4 L homeolog): acts upstream of or within, ISS
- rnf8.L (ring finger protein 8, E3 ubiquitin protein ligase L homeolog): acts upstream of or within, ISS
- rnf8.S (ring finger protein 8, E3 ubiquitin protein ligase S homeolog): acts upstream of or within, ISS
